# OVCAR-5

Organism: Homo sapiens
Source: Harmonizome dataset Klijn et al., Nat. Biotechnol., 2015 Cell Line Gene Expression Profiles
Set type: cell line
Association: gene-cell line associations by differential expression of gene across cell lines
Measurement: gene expression by RNA-seq

High expression (695):
SKAP2, CLINT1, PLAAT4, ALG12, HSP90AA4P, SUMF1, GOLM2, RNF141, ACVR2A, MT-ND5, APOL6, RAC1, GDF9, CHMP2B, ARHGAP26, IRAK2, ADAM10, TMEM87B, NCBP2, CFB, FNDC3B, ATIC, AMBRA1, SEC62, SHROOM1,
AIG1, MT-ND6, RPE, APOL1, SPAG16, FCGBP, PLAAT3, LPIN2, BACH1, FAF2, PSME1, PSCA, CMTM6, PTPRJ, LIPH, SPTLC2, IGIP, PGCKA1, SMIM15, TCF7L2, TMED7, MFAP3, NUDT12, CDIN1, ERLIN2,
IL15RA, EML4, RASA1, SRFBP1, PCDH1, SAV1, STK39, FAM3C, PTPN4, MTRNR2L1, ABCG2, ITPRID2, ANXA4, CEACAM1, CLVS1, PSME2, PLAT, LMAN2L, SLC20A2, HYAL1, CNOT6, RARRES1, KANSL1L, IFNGR1, IFT80,
TST, CA13, CASP4, SEC11A, RNF149, TNFAIP2, UQCRBP1, PSEN1, ERO1A, NT5C1B-RDH14, SNX13, HSP90AB2P, EFR3A, SCAMP2, FRMD4B, PLEKHA7, SNX2, PCSK6, ANKMY2, RAD50, IFNGR2, HIBCH, COQ2, EHHADH-AS1, HSD17B4,
TMX1, AANAT, BPNT2, CTR9, SNAP29, PES1, RPA3, B4GALT5, HFE, STEAP2, NME7, SAR1B, MINDY2, NPTN, SPTSSA, PLAC8, TMEM17, TMC5, LOC100506860, ANKHD1, LMO7, EHF, BAG4, SLMAP, STS,
DGCR2, LITAF, SLC39A10, RSPO1, GNE, SNN, SLC16A5, BIRC3, H3-5, NCK1, CRPPA, MCFD2, METTL15, ARHGAP12, ANKHD1-EIF4EBP3, RDH14, GALNT4, DPH6, TMED10, CASP8, MEIS2, ATP1B1, POC1B-GALNT4, ITGA1, CHRNA5,
SP140L, SUN1, STAM2, MESD, SUMO1, CCDC47, TMEM181, DNAJB11, CWC27, NFE2L3, RHBDL2, SLC22A5, FAM86EP, CSNK1G3, ST3GAL5, TMEM67, MT-TN, B2M, MRPL45, KDELR2, ST3GAL1, GFM1, TOB2, PLPBP, NT5C3A,
FBXO36, GSDMB, PLPP6, PAK2, FUCA1, FRRS1, SERINC5, TUG1, TANK, DCUN1D1, NUP35, AP1AR, TMEM123, CRKL, MMADHC, HARBI1, XRCC6, INSIG2, SAMD12, ADAM9, ETF1, SLCO3A1, PITPNB, BATF2, C5orf15,
IL10RB, ZBED4, ORC4, NDUFB5, PSMA2, PDCD10, TJP3, FRMD3, LEO1, ATP11B, ALDH1A3, POLR1F, APOL3, PPP2CA, ZNF207, C3, MTFP1, WWP1, MED7, LOC644936, BZW2, CHST6, NUBPL, UBLCP1, EBAG9,
CYCS, SF3A1, SP6, PTTG1IP, CRELD2, WIPF2, ANXA2P2, GLG1, ARFIP1, TMEM106B, PIGV, MAP3K13, SLFN5, EHHADH, DGLUCY, MAP3K8, ADAM17, ZDHHC20, FTH1P3, MRPL40, UBE2V2, PLD1, FAHD1, KLF3, GSKIP,
HSD17B11, SLC35E4, APLP2, KIF18A, ATG7, MBOAT1, RAB11FIP1, OTUB2, SYNJ2BP-COX16, SPOPL, ERRFI1, MPI, TXNDC9, RBM27, SLC66A3, CTSC, HSPA4, PRELID2, RNF170, G3BP1, SNRPD3, GLCE, ABCC1, TMEM51, PSMA6,
MUC20, UGGT1, TNFSF13B, PDLIM5, CP, TNIP1, SENP2, SLC44A4, GRAMD1C, RAB1A, SELENOO, GSEC, SPTY2D1, LIN7C, B3GNT2, SRD5A3, COX16, MEIS1, RAB2A, ASPH, SMIM19, APOL2, GCA, GCOM1, MUC4,
RGS2, MLF1, CASP7, LGMN, C22orf46P, LMLN, DTX4, BRD1, PLBD1, RPL7, RNF213, PSMA3, RAD51L3-RFFL, PRICKLE4, RNF145, TRAPPC13, ITGA6, PIGF, PSMA4, TRIM59, TM9SF3, PDE4C, TRAPPC2L, THEM6, SDCBP,
SGPP2, TFRC, NFKBIA, PRRC1, RAB10, CASP10, CASK, HSP90AA1, ERBIN, BAIAP3, UTP14C, PCYOX1L, KYAT3, LASP1, MRPS17, SLC39A11, RELL1, SYNJ2BP, LOC100287290, ACO2, KCTD14, C1GALT1, CNNM4, PRKAB1, SYS1,
GALNT3, TMBIM1, GBP2, CD2AP, MYRF, GDE1, SLC41A3, RFFL, LPP-AS2, CNOT11, PDIA3P1, UBE2W, NFKBIZ, PDP1, ZDHHC5, ABCA12, CHP1, FAM86C2P, SMAD3, NMB, CDC23, ZCCHC10, RAPGEF6, JPT2, TMEM87A,
ST14, TMEM9B, CFDP1, PEX2, DENND2B, TMEM68, ATP13A3, MTRNR2L8, SAXO2, TMEM179B, LDLRAD1, CMTM8, CORO2A, PIGW, FZD7, RCN1, SORL1, CWC22, MAT2B, LY75-CD302, SMC4, EEF2KMT, GRIP2, COQ7, IFT70A,
CD74, IRF1, CTNND1, SLC12A2-DT, SLC6A6, CHCHD7, LITATS1, CENPK, LCLAT1, TSPAN18, DNAJC3, PSMG3-AS1, RHBDF2, NOX1, TMOD3, DOCK9, NDFIP1, GALNS, L2HGDH, MT-TS1, TMEM50B, DAD1, LOC100294362, MYO1B, MIR4461,
RARS1, PPP1CB, ZNF143, CD83, ALG11, PTPN2, SLC45A3, DLG1, RHPN1-AS1, ERGIC2, TRABD, UMAD1, MMP15, IK, TMEM41A, TENT4B, SERHL, TM9SF2, ZBED5-AS1, MT-TE, TMX2-CTNND1, ACAP2, MRPL22, RNF215, MISFA,
TOP1P1, ELOVL6, NUDCD1, CTBS, PHAX, TM2D2, TMEM170A, EPB41L4A, ZFAND6, RAB12, TM2D1, IPO11, SNW1, IKZF2, LOC100287896, UBAC2, PRRG4, ZC3H12A, SLC45A4, NLN, PKP4, SFT2D1, UXS1, UBXN2B, DDHD2,
LRP5, RNF135, MANF, STT3B, PIBF1, IFNAR1, ZMAT2, EGF, ATP8B1, TRIM23, TGFBR2, DRC12, LSM1, TTC1, UFM1, NF1, MMEL1, TBC1D10A, DHRS7B, TNFSF10, ENDOD1, CEP19, PECR, PDE8A, SEPTIN2,
RAB3GAP1, CUL3, PAIP2, REEP5, ENDOV, FUT2, MMRN2, MCCC1, BCO2, SNU13, WWC1, SKP1P2, PIGX, MIR1244-2, PTGR2, ACTR3C, NSD3, CYBA, TEF, LRP11, VAPA, LOXL4, SPRY1, CARINH, NEO1,
PCMTD1, LMBRD1, SDHD, VPS8, LDAH, MRPL47, STING1, STEAP1, OPA1, PWWP2A, SDC4, CCDC32, MTRNR2L2, LYSMD2, XRCC5, RPEL1, PRKCI, PPM1B, YTHDF3, EIF3J-DT, PRPF40A, TRIQK, ZC3H12C, RNF168, PARP4,
HLA-DMB, LOC389831, JKAMP, ALAS1, CANX, SERTAD2, MPZL3, PARD6B, RTN3, TGM2, PDSS2, HMMR, EP300, RDH10, UBE2L6, IFT25, NR1H3, NIPSNAP1, PDIA3, NANOS1, PGGT1B, SELENOF, SLC18A2, NMI, ACSF2,
SMIM22, BIK, HNRNPA3P1, PPWD1, DIAPH1, DCAF7, REEP6, ACER3, PARP14, RPL23P8, BID, NUDT9, ACY1, ERMP1, CSNK1A1, FBXL2, GULP1, RHOT1, PLXNB2, SP3, NTN1, FAM114A2, FOS, PIGH, LACTB2,
FLNB-AS1, ARMC1, ERI2, AMPD3, FZD5, NCOA7, AGFG2, UBXN4, MAGEF1, ABCC11, NACA2, CYP3A5, BCL2L15, MAL2, USP40, FAM111A, SPOCK2, HLA-DMA, GBP3, TOP1, MFSD8, CDC25C, PPP1R12B, TGS1, DHRS7,
ATG12, CDC42SE2, ATG13, ALG1, EIF3J, RSPH1, SF3B1, RALB, TCF20, KLHL3, LRRC1, ARAP2, FAM86JP, ACSL5, TMX2, MFAP1, FXR1, GABARAPL2, EFNB2, HS2ST1, VDAC1, SLC12A2, OSBPL5, AAGAB, NOMO2,
MAP4K5, TMEM126A, LOC90784, DARS1, EFNA5, RAPGEF5, SLC22A20P, SULT1A2, RPH3AL, RBM7, AK7, LOC100130331, TTC27, AHCYL2, PPIL3, KCNQ1, USP12, MYL12B, IRAG1, CDCP1, RYK, SORD, EHD4, CDC50A, LOC100505549,
NBN, SUCLG2, CWC25, MFN1, DDX52, TSG101, PIK3AP1, LOC727896, HDAC3, STK3, ISOC1, DNAAF19, SEL1L, JRKL, RALBP1, CERS6, IDH1, SPG11, FBXW11, SLC39A9

Low expression (872):
ZNRD2-DT, SNORD38B, SEC16A, CKMT2, POLR3D, TOR1A, SNORD58C, GUSBP15, LAGE3, LOC100289098, USP20, MBLAC1, SNORA17A, KIAA1614, C9orf78, PSMB4, SNORA70, SLC13A4, SNORD55, RNF115, ZNF813, SMA4, DNLZ, LOC100128416, ZNF784,
SNORA71A, ST7-OT4, SNORA55, ZNF789, LOC100289561, INPP5E, GGN, IGFALS, MIR3916, CIZ1, NBPF8, MYH7B, LOC100506023, UBL4A, SNORD48, MIR93, CCNQ, LOC256880, LOC100133091, S100A1, LOC642361, LOH12CR2, CRYZ, MUS81, ZNF699,
SLC39A5, THAP8, ZNF571, MED12, SKIDA1, ZNF84, PARD6G-AS1, DPY19L2P3, TBCB, TMEM268, PMS2P3, ZNF777, TBC1D13, LYG1, RMC1, PMF1, ANAPC5, C8G, TEX22, FLRT1, GUSBP4, ZNF282, TMEM151B, C19orf47, REX1BD,
POLR2I, NDUFB2-AS1, CCT6A2P, INE1, UCK1, LOC100131655, PMF1-BGLAP, OAZ3, LAG3, LOC399491, WIZ, DXO, DENND4B, CXXC1, EID2B, LINC00115, MAST2, ENDOG, LOC648987, CSRNP2, MEPCE, SNORD139, VPS72, GRIN2D, FUNDC2,
ULK1, C1orf122, DDX59, EOLA2, ANKRD39, LOC100289092, PI4KB, PTRH1, MBD1, INO80C, DMAP1, ZBTB39, PITRM1-AS1, MIR1254-1, TEX28, ZNF669, ZNF10, DEDD, LDHB, ICA1L, CHRNE, MIR658, MZF1, SPEF1, LOC100506596,
NBPF12, ZNF579, LOC100288162, MRPL55, NAA10, ZNRF2P1, YJU2B, C19orf12, RAPGEF1, DCAF15, LOC100630923, IDH3G, LOC283788, MTCP1, ZNF746, ZSCAN25, DUSP22, ZBTB45, ERCC6L2-AS1, WHR1, GPR156, MGC16142, PRSS53, GPHRA, SLC25A53,
PITRM1, CDKN2AIP, USP6, ZNF767P, AP4M1, ZNF275, ZNF865, SNHG9, ANKRD52, C18ORF21, TMEM160, TESK1, POLR3C, COQ10A, TRAPPC5, CA5BP1, LOC100653247, C6orf136, ZNF141, JUND, TRPV1, ARRDC1-AS1, LINC00933, SNORA26, ZNF580,
PPP3CC, EOLA1, NPHP3-AS1, ESPL1, ALDH16A1, PDCL3P4, SAP30, POM121C, ZNF496, DLK2, AGBL3, FIZ1, DPY19L2P2, EOLA1-DT, ACLY, SFSWAP, PILRA, NETO2, TYW1B, ZBTB17, LRRC41, MRPL41, SMIM29, FAM229A, WDR13,
LOC100134822, FSD1L, SLC25A14, MDM4, BICRA, LOC646719, ZNF236, MIR7-1, LOC100506136, GSTM2, C1orf50, KCNH4, MEAF6, ZNF749, ZSWIM8, PDCD5, MIR25, LOC730183, MIIP, ATXN7L2, LINC00539, CUL9, CCAR2, DNAJB7, PRDM4,
CYP2D7, SNORA17B, NR4A3, U2AF1L4, TAF6L, HSPA12B, UCP3, ZNF628, GRAMD1A, QPCTL, DHX34, GNB3, H2AC7, ATG14, MCOLN1, RPP21, PRELID3A, SNORD34, HMBOX1, FTCD, IFFO1, ABHD17A, NEURL2, TRIM39-RPP21, LDB1,
SSNA1, RBFA, ATP2A1, ZNF674-AS1, SCARNA12, VPS37A, CMC4, C9orf40, FPGS, LOC100652894, ZNF436-AS1, LOC344967, UQCRFS1, CYP2D6, AJM1, TARS2, MIR3651, KCNIP2, SNORA60, ZNF444, PSTK, ZNF653, KANSL2, SNORD18A, LOC389247,
SNORA84, POMT1, TRAPPC11, RABIF, UBE2M, GLYCTK, PRKRIP1, LINC01089, ST20, IRF2BP1, YDJC, LINC00235, LRP2BP, FAM20A, PRR12, LILRB3, MZT2A, NSUN5P2, LOC100287944, HYI, LOC100288123, SNORD4B, PHKG2, RWDD4, TCHP,
NAA80, LOC100506458, MTG1, ASB16-AS1, LINC01431, IRGQ, PLEKHM1P1, MIR186, COX7A1, NDUFB2, SNX25, APOBEC2, SNORD88C, ZBED3-AS1, KLHL11, ATF5, NBPF15, CLN8, JMJD4, UCKL1, RXRB, KMT5C, AMHR2, GOLGA3, SKIC2,
ZSCAN9, SLC25A4, PRH1-PRR4, CHRNB2, CFAP221, BTBD6, SPOUT1, PPP2CB, SS18, LHX4-AS1, NME9, PRRC2A, ZNF177, USF2, C9orf163, GTPBP2, ADAM1A, LOC284023, LINC00662, ENO1-AS1, SCAND1, ZNF775, CD101, UCKL1-AS1, MIR637,
AKAP17A, ANKRD23, MTCL3, FLJ42351, MYPOP, RASD1, ZSWIM8-AS1, LOC100652897, SNORD46, KIF26B, LOC100130950, ITFG2, STAG3L3, PPAN, BORCS8, FAM3A, AARS2, LOC100287329, TMEM121B, SNHG21, EID2, ZDBF2, MIR877, ZNF324B, LSS,
SLC25A51, ABCC2, CITED1, R3HCC1, H4C5, MDFIC, PPP2R3B, TROAP, TRIM35, BOLA3-DT, BCL6B, DAPK3, ZNF213-AS1, POM121, KMT2E-AS1, SNORA67, IPO13, H1-10-AS1, FHIP2B, ARMC6, SNORA16A, LOC645513, FASTK, PPOX, ZNF622,
FBXW5, C9orf43, ZNF407, PARP1, HAUS1, ERICH1, ZBTB37, ACSL1, SNX31, USP21, RTCA, KDM5C, DACT3, POLR2J, SETD1B, SNORA13, LINC00265, TRIM28, LOC100507487, NUP214, CC2D1B, DMTF1, PPP1R35, CDK4, TOP3B,
MIR4667, PLEKHM2, EFCAB10, C1QTNF12, DCAF4L1, C1orf35, UBE2S, LRRC37A3, SLC24A5, MSANTD3, RFX1, TPGS2, ZNF414, TIMM17B, ZSCAN22, LRWD1, DRC2, SPRN, LOC145837, IPO5P1, ZNF142, AKT2, SNORD94, CAPRIN2, MARS1,
ZNF675, SNORA75, DERL3, CSAD, ZNF559-ZNF177, TUBA1A, TJAP1, RABEP2, TAF1, SNAPC4, TAS2R5, LOC100132272, FDX2, PRAF2, TRIR, ANAPC2, SZT2, NONO, GDI1, ERICH6, REXO1, LOC100289230, MRTFA, KLF11, SLC25A28,
FBXL15, CFAP97, LOC642846, CLK2, RALGAPB, HEATR6, MRPL9, ANK1, IKBKG, NOCT, NMRAL1, LOC284600, LOC100286925, ASB16, NRN1L, MGC72080, ZBTB49, SNORA5B, EPG5, TMPO-AS1, ZNF543, SNHG7, MIR762, CHERP, PPAN-P2RY11,
YBEY, TAF6, PABPC4, NUDT17, ASH1L-AS1, MIR1914, RAD9B, NUDT3, BGLAP, ZNF497, DNAJB13, USE1, CAPN3, C20orf204, POP5, MIR4751, MIRLET7D, LOC100147773, CENPL, ZNF383, FAM219A, JPX, ANXA2R, DPYSL2, SNORD83A,
TMEM91, GTF2H4, RFTN1, RINT1, LINC00630, SRF, USP36, CC2D1A, POP7, ZNF574, TPM3P9, GREP1, ALKBH7, LOC100130093, ANKRD65, TMOD4, PLCG1, TCP11L1, NDUFB7, SCAMP3, ARID3B, EFCAB5, PAXX, RAD51C, PAIP2B,
NEK3, LOC100506844, ZNF8, TIGD7, MIAT, DDIT3, ZNF808, RSKR, LYG2, CTDP1, TRIM54, TXNL4A, RIN3, POU6F1, FLNA, IVNS1ABP, ZNF408, KMT2B, ABT1, SNORD35A, OGFOD2, DGCR8, ZNF335, ZNF446, MIR4746,
MIB2, CFAP119, ZNF271P, ZNF786, DCTN1-AS1, EP400, SNORD58A, SRM, CTU1, SIRPB2, ING2, CENPT, ZNF596, SREBF2, NPAS1, BCL7B, LOC81691, COL5A2, CFAP58, POLDIP2, CREM, BORCS8-MEF2B, DCTN2, RPL23AP53, GARIN1A,
SLC10A3, TEN1-CDK3, TZMP1, CUL7, MIR3620, ZNF559, ZNF783, GPM6B, CLEC4A, GSK3A, HPX, KLRA1P, ZNF599, NDUFB8, MIR3618, LRRC47, ZNF333, NOL8, NNAT, PCOTH, SLC66A1, ZBTB26, PTCD1, HAUS7, PROCA1,
POLD1, ZNF771, LSM10, DDX54, RPL41, ARK2N, DUSP12, JTB, UQCC5, TRAPPC14, INKA1, USP49, SNHG12, MEIOB, DDX49, SLC12A5, ZNF3, BRIP1, ZNF671, ZNF814, TBC1D25, GTPBP6, GNRH2, DGCR6L, PSMD8,
MCM3AP, SNORA72, NUMBL, DYM, POLR2J2, ERAL1, ZBED3, ZSCAN5B, TYK2, AP1M1, UPF3A, PHF1, STAG3L2, PBK, TP53, TMEM183A, ATG101, ZFP30, TNKS2-DT, LOC441242, ZNF517, MIF, KCTD9, SNX12, MBD6,
CFAP73, GNRH1, ZNF428, NIM1K, LOC100506469, LOC100130219, NUP188, RHOBTB2, MVK, CYP51A1-AS1, ATAT1, CTSK, ECPAS, NBPF1, EBLN2, POMZP3, CTBP1, TPGS1, SUPT5H, MIF-AS1, SLC27A4, ENTPD1-AS1, IRAK1, NAGPA-AS1, ZSCAN30,
PPP2R1A, ZNF546, POLH, RNF8, SDHAF1, SNX21, GCGR, MED22, ZNF213, FCER1G, FBXO46, ARMC5, SFI1, ATG4D, CD99L2, WDR38, TRIM46, RITA1, LOC100335030, AGAP6, GADD45GIP1, PHKA2-AS1, WDR62, SLC25A5-AS1, LOC100293704,
ELP3, PEBP1, ACAD11, ARB2A, ZNF83, BNIP3, INTS7, PSMD9, NUP62, AXDND1, SUGP2, SKA1, AURKC, BSDC1, PILRB, SNORD73A, C19orf53, SNORD62B, CLPP, EIF2B1, DROSHA, SPRED3, C1QTNF3-AMACR, FANCG, SLC26A5,
CLDND2, C1orf220, PTK7, SAMD1, REEP4, LOC100505991, SNHG19, FBXO8, ZNF687, AMACR, DENND10, DEF8, RPL10, GSTM1, U2AF2, ARL16, BSCL2, NDUFB11, LOC728743, ZNF324, TIMM29, ZNRF2P2, ABL2, SCAF1, DMWD,
C19orf44, MIR761, CCDC85B, DUS3L, RAD54L, SOCS2, EP400P1, RNF187, CSKMT, TRMT2A, CDK3, HCFC1, GABPB1-AS1, UBAP2L, RBM10, OTULIN, SRRM5, ZP3, STX16-NPEPL1, TCEAL1, SNORD10, PKD1P1, CARD8-AS1, SLFNL1-AS1, ZNF37BP,
NSUN5P1, GPR162, ZSCAN26, MT1X, MRPL4, REC8, HNRNPUL1, ATN1, CCDC97, MIR1909, SLC39A6, LOC100506486, ELK1, ETV2, ZDHHC24, LOC100131691, SLIT1, DPY19L3, TLK2, PIAS2, ALKBH6, MIR2277, DDTL, CCDC14, PRPF40B,
E4F1, SNORD23, ZSCAN21, ATP6V1F, PHPT1, ZNF611, SIN3B, CHTOP, LOC654841, FBXL12, ZNF668, NOL12, RPL32P3, SRRT, HAUS6, TARBP2, ZNF850, GNG13, LINC00310, CUEDC2, ZNF107, POGK, MAP1S, INTS10, PTPRN,
ZNF441, SCARNA27, SMAD2, PPFIA4, BABAM1, AGA, KCNAB3, MIR4641, MRPS21, SNORD32A, LOC644794, SCO2, NFYC-AS1, TIMM50, LAGE3P1, WWC3, DYNLT2, SLC2A8, SNORD99, MAP3K10, SRPK3, TRAF3IP2-AS1
